# Cone-shaped epiphyses of the proximal phalanges of the hand

Organism: Homo sapiens
Source: Human Phenotype Ontology gene annotations

Genes with this phenotype in their diseases (1):
- TRPS1 (transcriptional repressor GATA binding 1): trichorhinophalangeal syndrome type I (OMIM:190350)

Further genes annotated to more specific terms (2):
- IHH (Indian hedgehog signaling molecule)
- MIR140 (microRNA 140)

Identifier: HP:0010270
Synonyms: Cone-shaped end part of the innermost hand bones
Parent terms: is a Cone-shaped epiphyses of the phalanges of the hand; is a Abnormality of the epiphyses of the proximal phalanges of the hand
Child terms with annotated genes: Cone-shaped epiphysis of the proximal phalanx of the 2nd finger (1); Cone-shaped epiphysis of the 1st metacarpal (1)
